microRNA set: PAXBP1
Species: Homo sapiens
Database: miEAA, NPInter mature

microRNAs (5):
- hsa-miR-5195-3p
- hsa-miR-27b-3p
- hsa-miR-145-3p
- hsa-miR-199b-3p
- hsa-miR-199a-3p
